# External exotoses

Organism: Homo sapiens
Source: DisGeNET, all sources
Class: Disease or Syndrome

Score 0.1 to 0.3 (2):
EXT1, EXT2

Score below 0.1, mostly text-mined (107):
VDR, CMC1, GNAQ, TGFB1, CRP, IGF1, MMP13, ACLY, COL2A1, DMD, HSPG2, PTPN11, SPP1, TNF, TRPS1, VEGFA, BEST1, ASPN, ADH1B, AKT1, ARR3, BMP2, CAPG, CASR, RUNX2,
CD14, CD44, CD59, CD68, CPB1, CPB2, HAPLN1, CCN2, CTNNB1, CTSB, CTSK, CXADR, DCN, EGF, EXTL3, F2RL1, FGF2, FOS, FTH1, HSPD1, IL1B, IL6, CXCL8, IL17A, ITGAM,
JAK2, LBP, LEP, LRP5, MATN3, CD46, MMP3, MT-CO2, GADD45B, NGF, TNFRSF11B, PIP, PRKAR1A, RREB1, CCL2, CCL17, SPG7, STAT3, TCF7L2, TGFB2, TGFB3, THBS1, THBS2, TUFT1, UBE2V1,
WNT10B, ADAM15, SOCS3, CD163, KL, HDAC4, NR1I3, TRIM13, PRG4, HPSE, DKK1, ZNF629, KAT6B, MINK1, FOXP3, SOST, HSPA14, ZNF253, PPP1R2C, ZNF436, SLC25A32, DOT1L, RSPO3, ZNF569, UCMA,
ZNF763, PEDS1, PEDS1-UBE2V1, MIR17, CXADRP1, NCF1, CCR2

UMLS: C0015302
